Organism: Mus musculus
Source: miEAA, NPInter mature

microRNAs (4):
mmu-miR-370-3p, mmu-miR-96-5p, mmu-miR-490-3p, mmu-miR-182-5p

microRNA set: NONMMUG042605
